# NUGC3

Organism: Homo sapiens
Source: Harmonizome dataset DepMap CRISPR Gene Dependency
Set type: cell line
Association: gene-cell line associations by sensitivity of cell line to gene knockdown
Measurement: relative cell proliferation

Stomach Adenocarcinoma cell line (Cancer Dependency Map)

Genes (144):
C9orf50, MFN1, GNRH2, AVP, ASB6, ERMP1, COL8A1, EPB41L5, FBXO7, TMEM235, HSPA12B, OXT, YBEY, SCAF8, ABCD1, RHNO1, PIWIL4, SIGLEC1, SLC39A1, PEX5, ZNF420, HSD17B4, NFKB2, UBE2K, ACOX1,
GJB6, IKBKG, THUMPD1, AMOTL2, OR4N5, TNFAIP3, CREBBP, SH3BGRL3, TNRC6C, TNFRSF12A, SERHL2, SH2D5, DMBX1, TDP2, COX19, GNB1, TEX35, ZNF430, LZTS3, TMEM161B, BSG, SMOX, SENP1, PEX1, GPR62,
CPOX, ZNF283, PEX6, ESRP1, ZNF124, NTMT1, PAK2, PEX14, PHLDB2, CWF19L1, ATP2B1, MMP24, CDH1, AIPL1, ZNF224, NUMBL, SLC4A9, TRPV2, MRPL22, PRUNE1, CHCHD5, ADAM33, MYO15A, WDR4, EGFR,
TMC8, EXOC4, HK2, CSDC2, MRPS18C, ZNF850, BAG4, PEX3, PTGER1, LGALS7, PIGY, DNAAF9, LIG3, LATS2, CHRNG, TYW1, INTS13, FCHO2, MRPS33, SHCBP1L, PDS5A, WAPL, ABHD11, MFAP2, ZNF382,
ZBTB12, MCPH1, SERAC1, PROCR, GPRIN1, CMIP, IST1, TAGLN3, WNT1, YIPF2, NARS2, NMNAT2, LARP7, NAA35, PIN4, TBC1D30, PAXIP1, CMC1, BBLN, OR11H4, SOX9, OR51I2, ATP5PO, SMARCD1, HEATR6,
NDUFB5, HNRNPF, RPRD2, JUNB, PPIL3, SHLD2, MEIS3, LRRC56, ZNF91, AP5S1, CDC25B, RBM12B, AURKAIP1, HEXIM1, POTEF, GRAMD1C, NGRN, CTNNA1, LYZL6

Link: https://depmap.org/portal/cell_line/ACH-000911
